# WP_STEROL_REGULATORY_ELEMENT_BINDING_PROTEINS_SREBP_SIGNALING

Organism: Homo sapiens
Source: MSigDB 2026.2.Hs, WikiPathways

Sterol regulatory element binding proteins SREBP signaling

Members (69):
ACACA, ACLY, ACSS1, AKT1, AMFR, ATF6, CAMP, CDK8, CREB1, CYP51A1, DBI, FASN, FDFT1, FDPS, FGF21, GPAM, GSK3A, HMGCR, HMGCS1, IDI1, INS, INSIG1, INSIG2, KPNB1, LDLR,
LPIN1, LPL, LSS, MBTPS1, MBTPS2, MDH1, MED15, MTOR, MVD, NFYA, NR1H2, PIK3CA, PPARG, PPARGC1B, PRKAA1, PRKAA2, PRKAB1, PRKAB2, PRKACA, PRKAG1, PRKAG2, PRKAG3, RBP4, RNF139, SAR1A,
SAR1B, SCAP, SCARB1, SCD, SEC13, SEC23A, SEC23B, SEC24A, SEC24B, SEC24C, SEC24D, SEC31A, SEC31B, SIRT1, SP1, SQLE, SREBF1, SREBF2, YY1

Exact source: WP1982
